Organism: Mus musculus
Source: Gene Ontology annotations
Aspect: biological process
Evidence codes: IMP mutant phenotype

Genes annotated directly (3):
- Fcer1g (Fc receptor, IgE, high affinity I, gamma polypeptide): involved in, IMP PMID:9171347
- P2rx1 (purinergic receptor P2X, ligand-gated ion channel, 1): acts upstream of or within, IMP (occurs in platelet) PMID:12913094
- Syk (spleen tyrosine kinase): involved in, IMP PMID:9171347

GO term: serotonin secretion by platelet
The regulated release of serotonin by a platelet or group of platelets.
Identifier: GO:0002554
Parent terms: is a serotonin secretion involved in inflammatory response; is a establishment of localization in cell; is a exocytic process; part of platelet degranulation
